Organism: Homo sapiens
Source: ChEA3 tissue library, muscle
Content: genes co-expressed with the factor in samples of this tissue

Co-expressed genes (300):
HOXC9, HOXC10, LBX1, COX6A2, ARX, SCN1B, CACNG6, FXYD1, SH2B2, ASB10, TBX1, CDNF, LRRC20, TMEM143, ZNF784, GAMT, FHOD1, PPP1R1A, MACROD1, FAM50B, FOXO4, DMTN, RTN2, PROB1, CACNG1,
CNKSR1, TMEM52, IMPA2, ADSS1, CTDNEP1, LRRC14B, NEURL1, DYRK1B, KLHL38, DUSP26, DVL1, TMOD4, CUEDC1, SYPL2, CMBL, SGCA, SEMA6C, KCNJ12, NOL3, PPM1J, PLPP7, LMO1, CHCHD10, CA4, FHL3,
ASB16, QDPR, KCNA7, TRIM7, NKAIN1, CBX7, UBAC1, TNNC2, WDR62, ASB12, STBD1, ST3GAL3, SHISA4, CRAT, STAC3, DNAJB6, MYLK2, TCF15, CHRNA10, ZNF524, JSRP1, RSAD1, ACADS, LDHD, MAMSTR,
CBFA2T3, S100A1, MAF1, MYOZ3, KBTBD13, ECH1, ATP5F1D, GPIHBP1, PRSS56, CLYBL, IPO13, HADH, MAP2K7, MAOB, UBE2D4, CARNS1, MEF2D, DBNDD2, DYNLL2, ACHE, MECR, GOT2, HIF1AN, DNASE1L1, NLRX1,
DUSP29, D2HGDH, CACNB1, CPTP, RASA4, PDE4A, TECR, DBNDD1, SAMM50, HOXA10, FBP2, PHKG1, ANKRD23, C6orf136, MAP3K10, DEXI, PEX5, SLC24A3, ACADVL, VPS4A, PHYH, EEF1A2, SIRT3, MDH2, ATP2B2,
TMEM38A, TAL2, RGMA, C19orf47, SMDT1, MRPS24, SCN4B, PERM1, ZNF865, PEBP4, PPP3CB, TCEA3, SOX18, ANK1, TESK1, FASTK, PGAM2, MRPL38, CAMK2B, MYADML2, ARAF, CFAP46, RXRA, HJV, RPL3L,
SBK1, TEF, RASA4B, COQ9, DUSP13B, PDK2, ENDOG, BTBD6, RPUSD4, AIMP2, TCAP, STK25, ZNRF1, CIMAP1D, TNNI2, NPEPL1, RASD2, GPT, MAPK12, ART1, PGPEP1L, CIMIP2B, RP11-64B16.2, KCNT1, SLC25A11,
TMEM233, NUDT8, DECR2, UCKL1, AVPR2, PRKAG3, GYS1, DHPS, KCNS3, TBC1D17, TMEM11, ILRUN, USF2, AGMAT, UPK3A, FITM1, SEMA4D, LSMEM1, SMTNL1, MYBPC2, RPP25L, TADA2B, MAP6D1, RNF10, USP2,
KANK3, PLAAT1, PRICKLE3, SLC29A2, SRRD, GPD1, FBXW4, LINGO4, TSPAN7, DENND4B, MYPOP, ZNF853, ENSA, GMPR, TOB1, TNNT3, NATD1, SLC2A4RG, SPRYD7, ZNF358, FAM89B, RNF123, CCDC28B, PTGES3L, SRPK3,
SMTNL2, CARM1, SNAI3, UBE2B, GTPBP6, PRPH2, NDUFB10, ALDH5A1, FAM220A, CIROZ, MBP, BIN1, FAM78B, PGM1, ORAI1, COX4I2, ATP2A1, RNF157, RILP, PTP4A3, THAP7, TRIM50, SNRNP35, TRIP10, PACSIN3,
MFNG, NFIC, DHRS7C, ATG4D, MAPT, PLA2G4F, CCDC69, TRIM54, NOTUM, PYGM, JPH1, PIP4K2B, HOXC8, SLC37A4, NRDC, LSM10, ZNF76, TMEM150A, CLIC5, PARVB, COQ8A, DDO, HEXD, LIN7B, SIRT2,
HDAC11, C22orf39, EFCC1, CUTC, HEXIM2, COQ10A, TLE2, NFATC1, MESP1, ST6GALNAC2, PABPC4, ARHGEF15, NMNAT3, NDUFS2, NFIX, CNNM4, SGCG, GID4, C11orf71, SIX1, GPT2, ENO3, WDTC1, OSBPL1A, P2RY2

Transcription factor: EN1 (engrailed homeobox 1)
